Organism: Caenorhabditis elegans
Source: WormEnrichr library GO Molecular Function AutoRIF Predicted zscore
Set type: genes predicted for the term from their co-expression with genes already linked to it

Genes (200):
atln-2, nep-21, snt-3, glt-4, unc-79, hda-4, tyra-3, gbb-1, prhg-1, F54G2.1, H01G02.3, daf-4, madd-4, K05F1.6, unc-36, pde-4, lgc-56, unc-73, toe-4, ZC581.9, dop-1, ptl-1, zfh-2, ubc-17, jnk-1,
twk-2, nrsn-1, glb-24, tub-2, klp-4, T28B11.1, amt-3, dop-2, hlh-30, pll-1, ckr-2, egl-10, DH11.5, unc-10, jip-1, ptp-3, F20D6.8, Y54G2A.26, eat-4, nca-2, unc-41, dgk-3, K09E9.4, egl-21, gpa-7,
F21D12.3, grk-2, syg-1, plc-1, Y43F8C.3, zfp-1, mgl-2, unc-7, clip-1, kcnl-1, fmil-1, mgl-3, cmk-1, mpz-1, clh-2, zoo-1, pde-1, cpna-5, trk-1, tba-5, aex-3, frpr-19, rgs-6, dkf-2, M03C11.1,
nhr-1, T04C9.1, inx-1, camt-1, tpa-1, ceh-14, kin-2, nhr-6, ccb-1, syd-1, unc-53, gpcp-1, T12A7.2, mapk-15, ctbp-1, unc-9, lgc-39, F28C1.3, ida-1, exc-7, pde-3, kvs-3, F32B5.7, egl-8, sad-1,
hif-1, R04E5.8, pitp-1, tax-6, xbx-5, gar-2, unc-11, K09F5.6, mfsd-6, unc-104, unc-2, nrx-1, sul-2, pghm-1, nlp-14, F19C6.3, cpx-2, ilcr-1, par-1, abts-3, che-7, jac-1, sma-9, dyn-1, unc-1,
unc-80, rimb-1, B0198.3, qui-1, dop-6, M02E1.1, mig-39, glb-25, W05H12.1, tbc-8, unc-43, marc-5, kcc-2, unc-77, dgk-5, aat-5, egl-2, dop-5, olrn-1, C26D10.6, egl-4, nhr-88, dmsr-1, cfi-1, plx-2,
nlp-8, eat-6, rbf-1, frm-8, daf-5, unc-18, cest-19, cah-6, kin-1, lin-59, dgk-1, nep-11, C03H5.6, cdka-1, rab-3, nep-26, slo-1, lin-14, trp-2, unc-103, K02A6.3, H10E21.5, cal-4, VM106R.1, F28E10.1,
seb-3, dmsr-8, cab-1, nssp-70, pdfr-1, T28D6.4, unc-16, T28D6.5, gpb-1, F10E7.9, sipa-1, tom-1, lev-10, ncx-4, rpy-1, F54C9.7, glc-3, pkc-1, cha-1, frm-3, C29H12.6, unc-14, zag-1, unc-13, bug-1

Gene list: protein kinase C binding (GO:0005080)
